congenital bile acid synthesis defect 4
Rattus norvegicus, Rat Genome Database disease ontology annotations

A congenital bile acid synthesis defect characterized by intrahepatic cholestasis, malabsorption of fat and fat-soluble vitamins, decreased serum cholesterol, and increased levels of THCA in bile, serum and urine that has material basis in homozygous mutation in the AMACR gene on chromosome 5p13.

Identifier: DOID:0111068
Synonyms: Cbas4; intrahepatic cholestasis with defective conversion of trihydroxycoprostanic acid to cholic acid; Trihydroxycoprostanic acid in bile
Parent terms: is a congenital bile acid synthesis defect; is a intrahepatic cholestasis; is a peroxisomal disease
Evidence codes: ISO sequence orthology

Genes annotated directly (1):
- Amacr (alpha-methylacyl-CoA racemase): ISO from CTD; ISO from OMIM
